# Carey-Fineman-Ziter syndrome 1

Organism: Homo sapiens
Source: Alliance of Genome Resources disease annotations
Evidence codes: IAGP association of genotype and phenotype

A Carey-Fineman-Ziter syndrome characterized by hypotonia, Moebius sequence (bilateral congenital facial palsy with impairment of ocular abduction), Pierre Robin complex (micrognathia, glossoptosis, and high-arched or cleft palate), delayed motor milestones, and failure to thrive that has material basis in homozygous or compound heterozygous mutation in the MYMK gene on chromosome 9q34.

Associated genes (1):
- MYMK (myomaker, myoblast fusion factor): implicated, IAGP

Identifier: DOID:0061115
Synonyms: CFZS1
Parent terms: is a autosomal recessive disease; is a Carey-Fineman-Ziter syndrome
